Organism: Homo sapiens
Source: Enrichr library Achilles fitness
Set type: genes whose shRNA knockdown changes the fitness of a cancer cell line more than in other lines
Resource: http://www.broadinstitute.org/achilles

Fitness increased (120):
- ACAT1 (acetyl-CoA acetyltransferase 1)
- ACO2 (aconitase 2)
- ALDH9A1 (aldehyde dehydrogenase 9 family member A1)
- ANAPC5 (anaphase promoting complex subunit 5)
- ANKRD17 (ankyrin repeat domain 17)
- ANPEP (alanyl aminopeptidase, membrane)
- ATP5PD (ATP synthase peripheral stalk subunit d)
- BCL2L1 (BCL2 like 1)
- BCLAF1 (BCL2 associated transcription factor 1)
- CAPZB (capping actin protein of muscle Z-line subunit beta)
- CCNK (cyclin K)
- CDC40 (cell division cycle 40)
- CDK13 (cyclin dependent kinase 13)
- CHUK (component of inhibitor of nuclear factor kappa B kinase complex)
- COPA (coat protein complex I subunit alpha)
- CPA6 (carboxypeptidase A6)
- CSE1L (chromosome segregation 1 like)
- CSNK2B (casein kinase 2 beta)
- CTSD (cathepsin D)
- CXCL1 (C-X-C motif chemokine ligand 1)
- DDX6 (DEAD-box helicase 6)
- DHPS (deoxyhypusine synthase)
- DHX9 (DExH-box helicase 9)
- DNAJA3 (DnaJ heat shock protein family (Hsp40) member A3)
- DUS1L (dihydrouridine synthase 1 like)
- DYNC1H1 (dynein cytoplasmic 1 heavy chain 1)
- EEF2 (eukaryotic translation elongation factor 2)
- EIF2S2 (eukaryotic translation initiation factor 2 subunit beta)
- EIF3E (eukaryotic translation initiation factor 3 subunit E)
- EIF3I (eukaryotic translation initiation factor 3 subunit I)
- EIF4A3 (eukaryotic translation initiation factor 4A3)
- ELP4 (elongator acetyltransferase complex subunit 4)
- EXOSC1 (exosome component 1)
- EXOSC4 (exosome component 4)
- FBN2 (fibrillin 2)
- FOXM1 (forkhead box M1)
- GRM5 (glutamate metabotropic receptor 5)
- HAUS1 (HAUS augmin like complex subunit 1)
- HMGB1 (high mobility group box 1)
- HNRNPA1 (heterogeneous nuclear ribonucleoprotein A1)
- HNRNPA1P10 (heterogeneous nuclear ribonucleoprotein A1 pseudogene 10)
- HNRNPK (heterogeneous nuclear ribonucleoprotein K)
- HNRNPL (heterogeneous nuclear ribonucleoprotein L)
- HNRNPM (heterogeneous nuclear ribonucleoprotein M)
- IGFBP5 (insulin like growth factor binding protein 5)
- IL18 (interleukin 18)
- JMJD7-PLA2G4B (JMJD7-PLA2G4B readthrough)
- KDM1A (lysine demethylase 1A)
- KRR1 (KRR1 small subunit processome component)
- LBP (lipopolysaccharide binding protein)
- LIN52 (lin-52 DREAM MuvB core complex component)
- LOC731605
- LSM3 (LSM3 homolog, U6 small nuclear RNA and mRNA degradation associated)
- LY75 (lymphocyte antigen 75)
- MBNL1 (muscleblind like splicing regulator 1)
- MCM2 (minichromosome maintenance complex component 2)
- MED14 (mediator complex subunit 14)
- METAP2 (methionyl aminopeptidase 2)
- NAA15 (N-alpha-acetyltransferase 15, NatA auxiliary subunit)
- NACA (nascent polypeptide associated complex subunit alpha)
- NACA2 (nascent polypeptide associated complex subunit alpha 2)
- NDUFAB1 (NADH:ubiquinone oxidoreductase subunit AB1)
- NEDD8 (NEDD8 ubiquitin like modifier)
- NIFK (nucleolar protein interacting with the FHA domain of MKI67)
- NUP205 (nucleoporin 205)
- NUP214 (nucleoporin 214)
- NUP93 (nucleoporin 93)
- ONECUT1 (one cut homeobox 1)
- OR8A1 (olfactory receptor family 8 subfamily A member 1)
- PLA2G4B (phospholipase A2 group IVB)
- PNPT1 (polyribonucleotide nucleotidyltransferase 1)
- POLE (DNA polymerase epsilon, catalytic subunit)
- POLR2E (RNA polymerase II, I and III subunit E)
- PPFIA3 (PPFI scaffold protein A3)
- PPIE (peptidylprolyl isomerase E)
- PPP1R12A (protein phosphatase 1 regulatory subunit 12A)
- PRPF31 (pre-mRNA processing factor 31)
- PSMA3 (proteasome 20S subunit alpha 3)
- PSMB3 (proteasome 20S subunit beta 3)
- PSMB5 (proteasome 20S subunit beta 5)
- PSMB6 (proteasome 20S subunit beta 6)
- PSMC3 (proteasome 26S subunit, ATPase 3)
- PSMC4 (proteasome 26S subunit, ATPase 4)
- PSMD1 (proteasome 26S subunit, non-ATPase 1)
- PSMD11 (proteasome 26S subunit, non-ATPase 11)
- PSMD7 (proteasome 26S subunit, non-ATPase 7)
- PUF60 (poly(U) binding splicing factor 60)
- PVR (PVR cell adhesion molecule)
- QARS
- RAN (RAN, member RAS oncogene family)
- RBBP6 (RB binding protein 6, ubiquitin ligase)
- RBM8A (RNA binding motif protein 8A)
- SEPTIN3 (septin 3)
- SERPINA4 (serpin family A member 4)
- SIN3A (SIN3 transcription regulator family member A)
- SMC1A (structural maintenance of chromosomes 1A)
- SNRPB2 (small nuclear ribonucleoprotein polypeptide B2)
- SNRPD1 (small nuclear ribonucleoprotein D1 polypeptide)
- SNRPD2 (small nuclear ribonucleoprotein D2 polypeptide)
- SNRPG (small nuclear ribonucleoprotein polypeptide G)
- SP3 (Sp3 transcription factor)
- SRSF1 (serine and arginine rich splicing factor 1)
- SRSF3 (serine and arginine rich splicing factor 3)
- ST8SIA6 (ST8 alpha-N-acetyl-neuraminide alpha-2,8-sialyltransferase 6)
- SUPT6H (SPT6 homolog, histone chaperone and transcription elongation factor)
- TACC3 (transforming acidic coiled-coil containing protein 3)
- TAF13 (TATA-box binding protein associated factor 13)
- TOMM40 (translocase of outer mitochondrial membrane 40)
- TRIM50 (tripartite motif containing 50)
- UBA52 (ubiquitin A-52 residue ribosomal protein fusion product 1)
- UBE2A (ubiquitin conjugating enzyme E2 A)
- UBQLN4 (ubiquilin 4)
- VCP (valosin containing protein)
- YME1L1 (YME1 like 1 ATPase)
- ZNF197 (zinc finger protein 197)
- ZNF514 (zinc finger protein 514)
- ZNF556 (zinc finger protein 556)
- ZNF610 (zinc finger protein 610)
- ZNF773 (zinc finger protein 773)
- ZP2 (zona pellucida glycoprotein 2)

Fitness decreased (64):
FERMT1 GPR19 SEC24B PLPP1 ST8SIA2 MYO1A VHLL HES6 TUSC3 ADAMTSL4 PLEKHG1 HDAC1 NGF OR51V1 PAX8 PAPPA KCNK10 INA WDR83 CWC15 GPR143 SPATS2L ATXN7 UGT1A4 PCDHGA5
POLDIP3 CRYBB2 BLOC1S5-TXNDC5 ANK3 EDN1 EIF2B1 SLC6A16 NFAT5 NME5 EFNA2 KAT5 PDE6G TRIM23 CBS SEMA5A SCN1B LPAR4 HOXD11 TXNDC17 CALML5 PSIP1 FAM3C FLCN TPST2 HCN1
TXNDC5 TCN2 CENPF HIC1 RBM5 SOX9 LAMA3 SLITRK4 ADGRE1 HCFC2 KRT6A IL20 PDCD1 RNF13

Set: A204-soft tissue
